Organism: Saccharomyces cerevisiae
Source: YeastEnrichr library GO Biological Process 2018
Set type: genes annotated to a Gene Ontology biological process

Genes (65):
AAC1, AAC3, AFG3, AGC1, COX4, CYT1, DJP1, ECM10, ERV1, HOT13, HSP10, HSP60, HSP82, MCX1, MDJ2, MDM10, MFM1, MGE1, MGR2, MIA40, MIC60, MIM1, MIM2, MMM1, MNP1,
MPC1, MPC2, MPC3, MRS2, MSP1, ODC1, ODC2, OM14, PAM16, PAM17, PAM18, PET9, SAL1, SAM35, SAM37, SAM50, SSA1, SSC1, STI1, TIM17, TIM21, TIM23, TIM44, TIM50, TOM20,
TOM22, TOM40, TOM5, TOM6, TOM7, TOM70, TOM71, XDJ1, YDJ1, YIA6, YMC1, YMC2, YME1, YTA12, ZIM17

Gene set: mitochondrial transport (GO:0006839)
